Organism: Homo sapiens
Source: Harmonizome
Sets of proteins targeted by drugs by data aggregation

3-DEAZAADENOSINE: AHCY
GERONTOXANTHONE H: RARA, GLP1R, SMAD3, ATXN2, IDH1, KDM4A
BENZGALANTAMINE GLUCONATE: ACHE
TRICHLOROMONOFLUOROMETHANE: AR
L-156,602: C5AR1
FENOTEROL HBR: SLC5A7, ADRB2
CUCURBITACIN E: STAT3
BMX-IN-1: BMX
SB-674042: HCRTR1, HCRTR2
RECOMBINANT FIBROBLAST GROWTH FACTOR 1: MAPK10, PIK3CG, NFE2L2
GINKGOLIDE X: GLRB, GLRA2, GLRA1
METHABENZTHIAZURON: AHR, NFE2L2
ICLAPRIM: DHFR
DIFLOXACIN HYDROCHLORIDE: AR
NITROBENZYLMERCAPTOPURINE RIBONUCLEOSIDE: SLC29A1, ATAD5
CHEMBL:CHEMBL16751: MEN1, KMT2A, CYP2C19, CYP3A4
GINKGOLIDE B: GLRA3, GLRB, GLRA2, GLRA1
  A diterpene lactone that has formula C20H24O10. (Chemical Entities of Biological Interest Ontology, CHEBI_5356)
LUF5981: ADORA2B, ADORA1, ADORA3, ADORA2A
LYSOPHOSPHATIDYLCHOLINE: KCNK10, ASIC3, TRPC6, TRPC5
  A compound resulting from partial hydrolysis of a phosphatidylcholine which removes one of the fatty acid groups. (Chemical Entities of Biological Interest Ontology, CHEBI_60479)
SERATRODAST: TBXA2R, PPARD
STIRIPENTOL: GABRG3
CN-105: APOE
ANAMORELIN HYDROCHLORIDE: GHSR
METIPRANOLOL HYDROCHLORIDE: ADRB1, ADRB2
CHEMBL:CHEMBL602575: ATAD5
DARUNAVIR: SLCO3A1, CYP3A4
TRIMETHOBENZAMIDE HYDROCHLORIDE: ATAD5
A-1331852: BCL2L1, PIK3CA
MITOGEN-ACTIVATED PROTEIN KINASE KINASE INHIBITOR: STK11, MET, BRAF, KRAS, NRAS, EGFR
[3H]DDAVP: AVPR2

Collection: DGIdb Drug Targets 2026
